Cell type: Myoblast, Muscle
Species: Mus musculus
Database: CellMarker 2.0
Cell Ontology: CL:0000056
Papers: An estrogen-sensitive fibroblast population drives abdominal muscle fibrosis in an inguinal hernia mouse model. JCI insight 2022 (PMID 35439171) | Age-related decline of interferon-gamma responses in macrophage impairs satellite cell proliferation and regeneration. Journal of cachexia, sarcopenia and muscle 2020 (PMID 32725722)
Tissue: Muscle
Condition: normal

Marker genes (2):
- Myod1 (myogenic differentiation 1): experiment (PMID 32725722, 35439171)
- Itga7 (integrin alpha 7): experiment (PMID 32725722)
